# lipid digestion

Organism: Homo sapiens
Source: miEAA, miRPathDB GO Biological process mature

microRNAs (1):
- hsa-miR-335-5p
